Organism: Homo sapiens
Source: ChEA3 tissue library, liver
Content: genes co-expressed with the factor in samples of this tissue

Co-expressed genes (300):
IHH, LAMA1, ZNF826P, TRIM71, OTX2, RFX6, SYTL5, CRIPTOP7, IGSF11, RPRM, COL4A6, SALL4, ADAMTS19, GPC3, RCBTB1, DGKK, CTSV, STX3, PGF, PLEKHH1, AK4, AFP, HNRNPA1P27, ALPK3, BNIP3P15,
TCP11X2, EDA, BIN1, RP11-328P23.2, MYO3A, AMOT, VCAN, IGF2BP1, CDH2, SCN7A, MAGED4B, SKP2, PTPN5, HIC2, BNIP3P17, TYRO3, SPMIP5, MARCKS, S100A13, ARID3B, NLRP7, HOOK3, BRSK1, BCORL1, ZNF614,
GJA1, OOSP2, NEDD4L, SLC2A3, ESRP1, SACK1F, APLP2, CASK, IGSF3, ZMYM3, ZNF761, HSPA5, DUSP13B, VANGL2, RAB15, H2AP, HSP90B1, CACHD1, SLC7A6, SELENOV, SYT6, MOSPD1, OVOL2, FLRT3, RCC2P6,
VRTN, PDIA6, AC078899.3, CAMK2D, VAT1, PDIA4, SLC1A3, AC012501.3, PDIA3, IGF2BP2, SPINT1, PI4KAP2, NEU1, PAPSS1, TRNP1, PITX2, TMED9, LGI4, PKDCC, SOAT2, COL4A5, RP11-420K14.1, OCLN, ZNF204P, GATA5,
CXCL17, ZNF165, CTPS2, DUSP9, DNAJB11, MAGED1, MANF, ZBTB40, HYOU1, ST8SIA2, GRIP1, THOC5, APELA, UGT3A2, CNOT11, SPINK1, MAP3K15, LHFPL2, AC226119.4, GOLM1, SLC25A36, CRELD1, HNRNPA1P64, SMIM10L2A, HS6ST2,
MTA3, NAP1L4P1, MS4A18, SMARCA1, JADE3, PRKCSH, OR4E1, HEPH, AFDN, GFPT1, GGTLC5P, FAM220CP, TFCP2L1, CDX2, F11R, NAALAD2, ADD3, PRKCE, BMF, TUB, TSPYL2, FYRD1, PGM3, PRSS46P, DNMT3B,
ERMP1, PARM1, TBL1X, ZIC3, ATP2A2, ISX, GGT3P, BRICD5, ENTREP2, FZD5, UBQLN4, OFD1, APBB1, CDKL5, CUBN, DAGLA, VN1R51P, ASXL1, TMEM164, SURF4, MIA-RAB4B, REEP1, CREB3L2, NFRKB, IWS1,
PTPN13, GBA2, LMTK3, DOCK3, RP11-366M4.14, SEC31A, NINL, LL0XNC01-131B10.2, IDH1, GAL3ST3, P2RY6, GATA4, EPCAM, CTD-2503O16.1, TUT4, XXBAC-BPG111L9.8, NCAPD2P1, ZSCAN4, CCNJ, CLDN19, MAP3K9, FLRT2, KPNA3, ZFP42, TLN2,
ZNF223, LRRC1, TRPV6, SEMA6A, TRIM6, TOP3B, CASKIN1, MERTK, TBC1D3K, RPN2, ZNF607, GAS2L1P2, RPS6KA3, B4GALT4, CLDN6, NECTIN2, ZDHHC9, LIG3, DENND2C, TMEM50B, PACSIN2, PLEKHA8, CDS1, SCML2, F2RL1,
ALDH18A1, CLDN18, ZSCAN12P1, CTD-2224J9.8, ZNF558, B4GALT6, CNKSR1, FBN3, TRIM24, TOP6BL, SRSF12, CALR, FLG, SLC35A2, IL36G, SLC39A7, HMGB3P31, DMRTC1B, PLCXD1, DDOST, INPP5F, POM121L2, PVR, MIER3, CH17-248H7.2,
PRDX4, CRELD2, FZD4, CABLES2, FMOD, STT3A, PRDX1, RP11-417L14.1, IL37, TCP1, NSUN7, ZNF391, CEACAM19, MRPL18, EBF4, SIPA1L1, ZNF711, GGA3, PWWP3B, NLRP2, NRDC, SBK1, CCDC183, FLVCR1, DPPA3,
ZNF160, LRTM2, ZG16, LCN9, IGDCC4, KDELR1, SOS1, YTHDC1, OPCML, MOGS, HAVCR1, TPM3P9, NT5C2, SLC29A2, DPY19L3, RP5-1187M17.10, SERPINH1, BATF3, TMC7, PPEF1, RCAN3, CCDC120, TMEM41B, PTPRM, ASRGL1

Transcription factor: NR6A1 (nuclear receptor subfamily 6 group A member 1)
